# RNA polymerase I activity (GO:0001054)

Organism: Saccharomyces cerevisiae
Source: YeastEnrichr library GO Molecular Function 2018
Set type: genes annotated to a Gene Ontology molecular function

Genes (14):
- RPA49 (DNA-directed RNA polymerase I subunit RPA49)
- RPA34 (DNA-directed RNA polymerase I subunit RPA34)
- RPC40 (DNA-directed RNA polymerase core subunit RPC40)
- RPC10 (DNA-directed RNA polymerase core subunit RPC10)
- RPA14 (DNA-directed RNA polymerase I subunit RPA14)
- RPB10 (DNA-directed RNA polymerase core subunit RPB10)
- RPA190 (DNA-directed RNA polymerase I core subunit RPA190)
- RPC19 (DNA-directed RNA polymerase core subunit RPC19)
- RPA12 (DNA-directed RNA polymerase I core subunit RPA12)
- RPO26 (DNA-directed RNA polymerase core subunit RPO26)
- RPA43 (DNA-directed RNA polymerase I subunit RPA43)
- RPB8 (DNA-directed RNA polymerase core subunit RPB8)
- RPB5 (DNA-directed RNA polymerase core subunit RPB5)
- RPA135 (DNA-directed RNA polymerase I core subunit RPA135)
